Cell type: amnion mesenchymal stromal cell, placenta
Species: Homo sapiens
Database: Human Reference Atlas ASCT+B tables
Located in: amniotic mesoderm
Organ: placenta
References: https://doi.org/10.3390/cells1041061; https://doi.org/10.1016/j.jcyt.2017.03.001; https://doi.org/10.1186/s13287-017-0757-1; https://doi.org/10.1095/biolreprod51.4.739; https://doi.org/10.1095/biolreprod.108.075226

Gene markers (4):
- CD44 (CD44 molecule (IN blood group))
- ENG (endoglin)
- NT5E (5'-nucleotidase ecto)
- THY1 (Thy-1 cell surface antigen)
